# pyrimidine ribonucleotide biosynthetic process (GO:0009220)

Organism: Caenorhabditis elegans
Source: WormEnrichr library GO Biological Process AutoRIF Predicted zscore
Set type: genes predicted for the term from their co-expression with genes already linked to it

Genes (200):
abi-1, acl-8, acly-2, acs-13, acs-19, app-1, B0261.7, B0432.8, C01F1.6, C13B4.1, C17H12.2, C27D9.1, C30F12.2, C32F10.8, C36A4.4, car-1, cbd-1, cct-2, cdc-48.1, cdc-48.2, ced-3, cey-2, cey-3, cgh-1, chs-1,
cpar-1, cpb-3, cpg-1, cpg-2, cpg-3, cpg-4, cpn-1, ctns-1, cyb-2.1, cyn-7, cyp-31A2, cyp-31A5, D2023.6, dab-1, daf-41, daz-1, deps-1, dgtr-1, dhhc-6, dhs-22, dpf-5, dro-1, egg-1, egg-2, egg-3,
egg-4, egg-5, egg-6, eif-2A, elli-1, enol-1, ent-5, erfa-3, F33E11.2, F35C11.5, F43D2.2, F44E7.4, F54E12.2, F55A11.7, F56C9.6, fars-1, fitm-2, gfat-1, gfat-2, gla-3, gld-1, gldi-2, gldi-5, glh-2, gln-5,
gsy-1, gtbp-1, gyg-2, him-3, hip-1, hmg-12, hpo-40, hrde-1, hrde-2, hrpk-1, htp-1, hxk-1, ife-3, ima-1, ima-2, K04C1.5, K08F4.3, K11H3.4, K12D12.5, kars-1, kca-1, klc-1, lbp-9, lotr-1, maph-1.2,
marc-3, mars-1, memi-1, memi-2, memi-3, mex-1, mex-5, mip-1, mip-2, mogs-1, mrp-4, nars-1, neg-1, nmrk-1, nos-1, npp-9, nra-2, nud-1, odr-8, oma-2, oops-1, parp-1, pas-1, pas-4, pas-7,
pdhk-2, perm-1, pgap-1, pgl-2, pipp-4P, plk-2, plk-3, ppm-1.A, ppw-1, ptr-2, puf-11, puf-3, puf-5, puf-8, pygl-1, qns-1, R04D3.3, R07B7.2, R119.1, ran-3, rme-2, rml-1, rnp-8, rpl-11.1, rpn-1,
rpn-5, rpt-1, rskn-1, sdha-2, skr-17, snpc-1.2, snx-3, sqv-2, sqv-4, sqv-5, sqv-7, srdf-3, sucg-1, szy-4, T01C3.3, T04A8.7, T09F3.2, T10C6.6, T21B10.4, T22D1.5, T24D1.3, tars-1, tcc-1, tdc-1, tufm-2,
uba-1, ubxn-6, ufd-3, usip-1, usp-4, vacl-14, vha-7, vps-35, W05F2.3, W06B4.1, W08F4.3, wago-1, wago-4, wdr-5.3, xnd-1, xrep-4, Y37H2A.12, Y53C12A.11, Y65A5A.2, Y75B12B.1, zim-3, zipt-7.1, ZK616.5, zwl-1, zyg-11
